Organism: Homo sapiens
Source: Harmonizome dataset CTD Gene-Chemical Interactions
Set type: chemical
Association: gene-chemical associations by manual literature curation
Measurement: association by literature curation

Genes (51):
- UGT1A8 (UDP glucuronosyltransferase family 1 member A8)
- SOD2 (superoxide dismutase 2)
- CASP9 (caspase 9)
- PRL (prolactin)
- GABRB3 (gamma-aminobutyric acid type A receptor subunit beta3)
- GRIN2A (glutamate ionotropic receptor NMDA type subunit 2A)
- MAP2K2 (mitogen-activated protein kinase kinase 2)
- GABRB2 (gamma-aminobutyric acid type A receptor subunit beta2)
- CYCS (cytochrome c, somatic)
- BCL2 (BCL2 apoptosis regulator)
- GABRG2 (gamma-aminobutyric acid type A receptor subunit gamma2)
- CAT (catalase)
- C3 (complement C3)
- REN (renin)
- NOS2 (nitric oxide synthase 2)
- UGT1A9 (UDP glucuronosyltransferase family 1 member A9)
- MAPK3 (mitogen-activated protein kinase 3)
- HIF1A (hypoxia inducible factor 1 subunit alpha)
- PRKCD (protein kinase C delta)
- FOS (Fos proto-oncogene, AP-1 transcription factor subunit)
- IL10 (interleukin 10)
- BAX (BCL2 associated X, apoptosis regulator)
- MAP2K1 (mitogen-activated protein kinase kinase 1)
- GABRE (gamma-aminobutyric acid type A receptor subunit epsilon)
- EDN1 (endothelin 1)
- HMOX1 (heme oxygenase 1)
- CYP2B6 (cytochrome P450 family 2 subfamily B member 6)
- RAF1 (Raf-1 proto-oncogene, serine/threonine kinase)
- CHRM1 (cholinergic receptor muscarinic 1)
- FAS (Fas cell surface death receptor)
- TNF (tumor necrosis factor)
- CA2 (carbonic anhydrase 2)
- GABRA1 (gamma-aminobutyric acid type A receptor subunit alpha1)
- CASP3 (caspase 3)
- SLC1A1 (solute carrier family 1 member 1)
- AVP (arginine vasopressin)
- ARC (activity regulated cytoskeleton associated protein)
- IL6 (interleukin 6)
- TLR4 (toll like receptor 4)
- TP53 (tumor protein p53)
- CACNA1I (calcium voltage-gated channel subunit alpha1 I)
- NFKBIA (NFKB inhibitor alpha)
- IL2RA (interleukin 2 receptor subunit alpha)
- KNG1 (kininogen 1)
- CA1 (carbonic anhydrase 1)
- MAPK1 (mitogen-activated protein kinase 1)
- BNIP3 (BCL2 interacting protein 3)
- SOD1 (superoxide dismutase 1)
- APAF1 (apoptotic peptidase activating factor 1)
- UGT1A7 (UDP glucuronosyltransferase family 1 member A7)
- NGF (nerve growth factor)

Gene set: Propofol
A phenol resulting from the formal substitution of the hydrogen at the 2 position of 1,3-diisopropylbenzene by a hydroxy group. (Chemical Entities of Biological Interest Ontology, CHEBI_44915)
Link: http://ctdbase.org/detail.go?type=chem&acc=D015742
